microRNA set: GO0001158 enhancer sequence specific dna binding
Species: Mus musculus
Database: miEAA, miRWalk GO mature

microRNAs (8):
mmu-miR-124-3p, mmu-miR-134-5p, mmu-miR-145a-5p, mmu-miR-181a-5p, mmu-miR-1a-3p, mmu-miR-296-5p, mmu-miR-340-5p, mmu-miR-470-5p
